Organism: Homo sapiens
Source: Harmonizome
Statements describing functions of genes distilled from biomedical publications

## concentrationsmg
Genes: CYP27A1, CYP46A1

## citrulline
Genes: H3C14, H4C16, PADI2, PADI4, SLC22A6, SLC25A13

## cellsspecific
Genes: MAF, MIR194-1, MIR9-1

## deficiencyrelated
Genes: ADAMTS13, HLA-DRB1, TTC7A, TTPA

## factorkappaappa
Genes: CDH1, NFKB1

## spleens
Genes: CXCL12, IL13RA2, IL7, MIR155

## shockwaves
Genes: IL2, P2RX7, PTK2

## processor
Genes: GBP1, SLC39A4

## cellstroma
Genes: FBN1, MIF

## signalingselective
Genes: CXCR4, GNA13

## lineagederived
Genes: FMNL1, TNFSF10

## supraoptic
Genes: AVP, GHRL, GPR85, OXT, SHBG, SUMO1

## stimulusresponse
Genes: CDH1, HTR1A, PRKAA2

## transportcompetent
Genes: ATP7B, AVPR2, LTB4R2

## ivs61ga
Genes: BRCA1, BRCA2

## ivigresistant
Genes: CD4, FOXP3, IL17A, IL2RA

## tumorselective
Genes: PPARG, SLC5A5, SLC9A1

## productionrelated
Genes: STAT3, STK11

## domainfak
Genes: GRB2, PTK2

## motifmediated
Genes: HIPK2, PML, SUMO1, TP53

## membranerecruitment
Genes: GRB10, GRB14, GRB7

## ibabp
Genes: FABP6, SLC10A2

## ivs2nt124
Genes: FAS, FASLG

## lesionspecific
Genes: ATMIN, NPPB

## membraneincorporated
Genes: KCNA3, PRKCA, PRKCG

## factorbeta1tgfbeta1
Genes: HRH4, TGFB1

## mynd
Genes: EGLN1, SMYD2, SMYD3, ZMYND11, ZMYND8

## lipidderived
Genes: AKR1B10, ALDH3B1

## handgrip
Genes: PPARA, VDR

## pmldaxxhausp
Genes: PML, PTEN, USP7


Collection: GeneRIF Biological Term Annotations
